# vegetative growth: normal

Organism: Candida albicans SC5314
Source: Candida Genome Database phenotype annotations

Growth under standard culture conditions (liquid or solid media).

Genes whose perturbation gives this phenotype (10):
- PKH3 (protein kinase): null, homozygous diploid, classical genetics PMID:37561787
- HFL1 (DNA polymerase epsilon noncatalytic subunit): null, heterozygous diploid, classical genetics PMID:39207097
- YAF9 (Yaf9p): reduction of function, homozygous diploid, classical genetics PMID:38376217
- ZSF1 (Zsf1p): null, homozygous diploid, classical genetics PMID:25524641
- PKH1: null, homozygous diploid, classical genetics PMID:37561787
- CYR1 (adenylate cyclase): reduction of function, homozygous diploid, classical genetics PMID:37318518
- DPB4 (DNA polymerase epsilon noncatalytic subunit): null, heterozygous diploid, classical genetics PMID:39207097
- PAL1: null, homozygous diploid, classical genetics PMID:37998902
- YPK1: reduction of function, homozygous diploid, classical genetics, growth similar to WT PMID:37561787
- FPK1: null, homozygous diploid, classical genetics PMID:37561787
